Compound: puupehenone
Species: Homo sapiens
Database: DSigDB
Evidence: Therapeutic Target Database

Inhibitor (4):
- ALOX12 (arachidonate 12-lipoxygenase, 12S type)
- ALOX15 (arachidonate 15-lipoxygenase)
- ALOX15B (arachidonate 15-lipoxygenase type B)
- ALOX5 (arachidonate 5-lipoxygenase)
